Transcription factor: INTS12 (integrator complex subunit 12)
Organism: Homo sapiens
Source: TFLink, small- and large-scale evidence (part 2 of 3)

Targets, continued:
CD37, LAMP1, ZNF532, ATP2A1, SH2B1, XYLB, PDCD2, CDC23, UBA5, KRT5, RSL24D1, SQOR, FAT1, ECM1, VAMP7, EDF1, ELOA, MTAP, PLA2G4B, PRR13, FYRD1, GADD45B, ATOSB, STK11IP, ACTN3,
CDK1, KDM5C, STAP2, IFT74, MTCH2, ANK3, STK4, SUGP1, ALCAM, WDR76, STON2, ABHD14A-ACY1, PARP12, CCDC51, GALNT10, JMJD4, WDR70, CXCL16, RBFA, MIB2, TRAPPC10, KPNA2, ASB3, CCNB1, KRT6A,
PTBP2, RHOC, ZBTB44, PIGH, FYN, TTC12, RPAP3, MTOR, DIAPH3, PTBP3, ARHGAP26, RAB11FIP3, ZNF410, DDX46, SS18L1, FUS, RNF115, CNOT4, RBMX2, SUCLG1, CSTF3, JARID2, TRIOBP, EXOC1, SLC16A2,
FBXW9, EMC8, ZMAT3, ARRDC1, POLR3E, ZKSCAN3, PLAA, RER1, INTS10, SLC26A6, HENMT1, IPO9, CCP110, PDSS2, MSH2, WARS1, RAB34, FASTKD1, OBSL1, ZSCAN23, PPP1R13B, CRTAP, CTCF, SAXO5, FKBP9,
KBTBD3, MRPL18, DZANK1, SULF2, EIF2B1, CDC42EP1, LMAN2L, KHSRP, LETM1, HSD11B1L, CISD2, RHPN2, NADK2, COA7, KDM4A, ACADL, ZNF571, GPI, CREBZF, MRPL37, ITPR1, SLF2, FRA10AC1, HILPDA, CDIPT,
ABCC10, ZFP82, LMAN1, DKK1, ATL2, PPA2, C2CD3, PDP1, ZNF367, KAT14, DENND4A, ATF5, PRR14L, USP20, LRRC46, TFIP11, SEC23IP, TBC1D8, ABITRAM, TOR2A, PMM2, AP5Z1, ZNF707, DSC2, PMVK,
SLC11A2, CEP170, MAP3K9, RSRP1, ELAC2, DZIP1, ZNF687, UBE2H, MT2A, JPT1, SHMT1, DEMA1, BCLAF1, SPATA2L, SLC25A32, SMIM19, MPV17L, GTF2F1, NOM1, DOCK9, CRIM1, USP24, RFC5, OGFRL1, TBCCD1,
KCTD20, HMGN1, EMC9, NDUFA6, TXNDC15, INTS8, MOSPD3, ZBED8, TAF5L, HACD3, MMP15, INPP1, LOC441493, ACLY, H1-4, IPO13, TBC1D24, DRC3, TRAK1, DONSON, RNH1, RPL35A, RAB27A, NAPB, RPS17,
MAN1A2, RNF187, CDAN1, UBAP1, ARFGAP1, KIF23, CHMP4C, JOSD2, CCPG1, ZFP90, CSTF2T, RNF19A, PGS1, ANAPC15, TXNL1, RINL, ZIK1, MAP3K14, NCOR2, TOR3A, PPP2R5B, AK9, P2RX4, HLA-A, MED1,
ITGAV, INO80B, KDELR1, NRBF2, PPIB, PCDH7, ALDH16A1, FAM91A1, GPN2, APPL1, ATP5MJ, MFAP3, H2AC12, PLCXD1, COA3, PITHD1, NALF2, RAB20, TAF1D, MAP2K2, TPP1, BRPF1, CFAP410, UGDH, RBM28,
PDK3, ELOVL1, HTD2, BCL6, SAXO6, KDELR2, COQ5, MKNK2, TEAD2, KCTD9, KATNB1, SAP30, CCDC82, RABAC1, LTBP3, TPRA1, ARSJ, MYDGF, RPS26, ITPA, GLUL, GYS1, ORC5, P4HA1, NOL12,
PCCA, NCOA5, SELENOS, TXNL4B, TMEM60, TRIM7, GPATCH1, LYRM1, SMURF2, USP33, ARNT2, HRH1, NFS1, TMC6, FRYL, UBAP2L, RASSF1, PTGER4, TRIM8, MEAF6, HIGD2B, PTTG1, RSPRY1, FAM222B, CFAP70,
TMEM123, LRRC73, TYW2, KLF5, ZNF70, PER1, MRFAP1L1, ANGEL1, NAGA, KIDINS220, ZNF669, POLR2L, ZMYM2, MAGOHB, TAF8, HMGXB3, ARHGDIA, MAP3K11, MCEE, AMMECR1L, EIF2AK3, RNF214, TMEM205, SUMF1, CACNB1,
EYA4, H2AZ1, ERI1, NR2F6, ADGRG1, MGST3, RNF141, PDLIM7, TMED2, AUP1, TMEM14C, PRR3, ALG10B, KAT7, ITGB1BP1, XRCC4, INSIG2, SHISA2, CAPZA2, SGMS1, ERN1, SPRING, GFI1, ZNF524, GNPAT,
SMIM8, ABHD5, GTF3C4, ZNF554, MAPKAP1, PCLAF, NUDT19, TRAPPC9, FBXO7, GNPDA1, TIMM17A, ZNF234, NFKB1, FAM199X, DGKA, YIPF4, C6orf62, ZNF302, SMIM15, DENND6A, TCTA, TUBGCP3, ARMCX3, EIF5A, B4GALT2,
AZIN1, COPB1, OCLN, POLR2M, CIITA, C19orf44, CPEB3, PPP1R16A, NMD3, ARL14EP, HMGN3, RBM3, TLK1, EREG, ADPGK, ZBTB1, CIAO3, FBL, CD24, AHNAK2, CEP128, DIMT1, ZNF433, PGM2L1, MDH2,
SUMF2, PSMB4, CLPTM1L, SPOCK1, PER2, ATP2C1, RUSC1, HFE, MRPL40, RPS20, GIT1, MATR3, ELF2, DGCR8, YDJC, BCL2L11, PYY, RIC8B, DCTN2, SLC52A2, TSNARE1, MDH1B, MAP3K2, ZCCHC2, ATPAF1,
LRRC27, PWWP2A, HINFP, ARL5A, CAMSAP1, PLOD2, LUC7L, ADGRA3, CASP10, CHMP2B, PIM1, TRA2A, DCBLD2, TAMM41, DEPDC1B, LARP4B, AGBL2, PRKCE, PAQR3, KLHL13, ZC3HC1, RAB7A, ZBTB38, POLR2K, TBC1D14,
TTC4, SLC5A6, GPR63, ZC3H3, MOSPD2, BMAL1, SMUG1, DUSP28, TNFRSF10A, JUNB, OSGEP, NAPG, RXRA, RDH14, RPP40, BICD1, HEY2, TSFM, STXBP4, RAB22A, CPT2, UBE2Q1, STYXL1, EPS8, G3BP1,
NOLC1, KLC3, TSNAX-DISC1, TRIM41, CFAP298-TCP10L, MTCP1, SFMBT1, KAT5, FOS, ZNF229, TUBB2A, PAK4, CHUK, GGNBP2, SF3B3, HAGH, PDS5A, SLC25A29, RRP7A, MKNK1, MPND, SKP1, ATXN7L3B, WASHC2C, SRPRA,
USP54, EFCAB6, IZUMO1, XRN1, ALG12, CDK11B, ITPKA, ME3, TMEM144, ADSL, RPRD1A, LMAN2, NCOA6, ZNF888, RNF121, INTS13, CYRIB, NPDC1, THYN1, PAN3, SNRPB2, CDC50A, CEP120, M6PR, ZFR,
ARIH2, PPP1CA, FBXL18, HEXB, RELL2, ZNF614, STRADA, RNF11, DUSP19, TBC1D19, TBC1D2, HMMR, MXRA7, PAG1, MFF, SBNO1, KDM4B, EIF6, ALDOA, CRADD, DNAJC3, FBXW8, C1orf216, TMEM177, DPY19L3,
TPM4, HNRNPA2B1, GINS1, DEDD, PSMB6, MADD, STX16-NPEPL1, POLR2I, OST4, GPR180, RPL7L1, ERMARD, ZFP36L2, IPMK, TRPM4, ZNF3, SCAMP5, WDR87, LYN, ZBTB8A, ZBED3, SET, MSANTD4, TXN2, SLC25A37,
DNA2, ZHX1-C8orf76, NDUFS7, MYBL2, STK35, EDC4, VARS2, CC2D1B, CCNA2, OS9, PTDSS2, SMARCAD1, SLC5A3, ATP5F1A, IRAK4, THOC5, RELCH, NUP50, COX5A, PARD6B, IGF2BP2, ETNK1, MZT2A, ZNF19, CDK17,
DLC1, FZD6, COIL, GPAT4, UBXN2B, GPD2, PPARG, CCDC124, NPL, RPAP1, LTBR, SULT1A1, ZPR1, SYNJ1, TOB2, PAQR8, SLC35F6, MRPL13, INAFM1, POLR2F, FOXN3, HSPE1, LYRM9, CWC25, AHI1,
CTSA, ARF4, MRS2, TRMU, RAD51B, GBP3, MCAT, CBR4, C6orf47, PRTFDC1, TRABD, ZNF486, SEL1L, PBX2, ATF6B, NMRK1, TRAPPC11, PPP2R5D, SMIM14, KAZALD1, IL1RAP, FRS3, NAALADL1, B3GNT4, COX4I1,
RSRC2, ZNF274, GDI2, KXD1, CHD2, MACO1, KAT2A, CYB5D1, TASOR, TMEM92, SMU1, SNX9, DPM1, RRP36, LEMD3, LYPD5, GOT2, CPSF2, MKRN1, TMEM95, C6orf141, NAA80, RTCA, RHBDD3, CD83,
KGD4, MYORG, ADNP, ANXA7, MRPS18A, ING5, MRPL50, IAH1, UTP4, HSPG2, SMIM29, ZNF7, ME2, TMEM62, C9orf85, FBXL14, MAP3K20, TECPR2, ZFP14, TCERG1, GINS4, FBXL3, ORMDL1, EI24, RNF44,
IRF2BPL, PRCC, FEN1, GUSB, MGAT1, TRAPPC2B, WNK1, GEMIN8, PREP, PPP1R8, PDCD4, MED27, GLYR1, PAFAH1B2, RAB23, CHD7, LDB1, MOCS2, SYCE2, HCFC1, PADI4, BNIP3L, ZNF697, SPATA20, SHLD2,
ATG9A, DPM2, WASL, RPUSD1, MICOS13, MGMT, COQ9, TCP11L1, OSGEPL1, ZNF827, CARS1, PITPNC1, DGKE, KBTBD7, RPL27, RUVBL2, LARP4, FAM86C1P, PBLD, EIF4A3, PLEKHA8, PEAK1, MRPL22, NT5DC1, NTNG1,
GDAP2, DNAAF9, SLC35A4, ULBP1, CDCP1, USP5, C6orf120, SF3B5, FTO, DHX37, PDIA4, HAUS2, TRAJ23, SPRYD4, EIF3A, EPHA2, HMGA1, PCF11, ATXN10, GPSM2, INHA, OGT, MFGE8, SLC30A3, PLEKHJ1,
SASH1, FKBP1B, GNAI3, DHCR7, CTSD, LGR4, RAPGEF6, DDX1, SPAG4, MNT, CDC73, TMEM243, NACA, CHSY1, SRRM5, CCDC126, PSMD4, COMTD1, SLC25A28, MEAK7, PRDX2, ZNF605, MTM1, CXXC5, LZTR1,
STK32A, LRIG1, SIX1, DYRK2, MCPH1, LIN52, PFKFB3, SLC49A4, B4GALT5, ZNF512, FCHO2, MEN1, DNAAF10, ZNF143, LMNTD2, ZNF787, SLC33A1, HTRA2, NT5C3A, SPTLC3, CYTH1, ZNF768, GNS, TSLIG3A, CREB1,
RAB33B, RPL6, NRP2, CXXC1, UBE2M, CEP19, RELL1, SLC25A15, SLC38A7, RABGAP1, DHRS1, ZBTB10, SH3BP1, HAS3, COMT, RNF38, BBS7, UGCG, GEMIN4, ETV4, XIAP, CACNA2D4, SPHK1, TONSL, PISD,
MBD6, C8G, CPM, TVP23C, MBOAT1, RAD17, WDR91, TEX14, TBCB, PCSK7, DDX47, FAM53C, CCDC43, TMEM102, MTR, DDX51, VAMP2, EPM2A, KRT17, TRMT6, NMNAT3, MGA, ZNF138, GRHL1, IFI16,
MYL11, GSAP, ZNF816, C19orf38, NDC1, MMD, TCEA1, RING1, GPR161, H2AZ2, APOLD1, MST1R, ZNF32, VPS52, FAM120AOS, RAB24, COG1, PNPLA6, PSMA1, GRSF1, ABL1, FAM234A, FZR1, ACSS2, CIMIP6,
PRPF31, NCOA7, ADAP2, SEPTIN9, GPT2, ZSCAN25, RTN2, PEX12, TNNT1, KLHL11, CDC37L1, SNX33, SLC39A1, CCDC71L, IRX2-DT, PDPN, MAPKAPK3, GRAMD1C, BROX, CNOT10, ZNF280D, ARHGAP11A, SPACA9, HIPK2, DDX27,
MED23, MED21, COL12A1, DDX5, PLAG1, KYAT1, SPCS1, THAP10, SH3GLB1, DHX38, MACF1, SGO1, GAA, ZNF85, PFDN4, PCLO, MED29, CTNS, CLN5, AATF, ZNF561, ZNF585B, MRPL9, NUDT6, TMEM267,
C3orf52, SLC67A2, DTX3L, IL17RC, TBC1D10B, PPP4R4, SPTAN1, NOL7, BBS10, ITGA1, RPA1, GIPC2, CDC25C, UQCC3, NFYC, HVCN1, STAU2, RNF227, CCDC142, ANKAR, HROB, SOX13, GTPBP8, TSPAN4, SENP8,
FBXW7, DAD1, ERC1, ADAT1, MLF2, STAT4, KCTD13, HDDC2, FAM117B, HIGD1A, ALKBH7, PARVA, ZNF658, PDF, DNAJC14, PRKACB, PDLIM2, CFLAR, MRPS6, APLF, COA5, SPOPL, EHMT2, DDX49, ARMC8,
ADH5, NLRC5, LHPP, FAS, YIPF2, ZNF384, CASKIN2, CAMKK2, CEP135, ACOT7, CTIF, RPS7, TFRC, PLXNA2, INCA1, PRDM15, KCNMA1, ZNF611, PCNX4, PNPLA8, RAC3, CEPT1, BOP1, FAR1, FOXI3,
THSD4, CWF19L1, ZNF48, MTA3, ING3, MAP3K6, WDR5, MRPL14, AKT3, MRPL3, EYA3, REX1BD, YTHDF2, RNPEP, CYCS, BORCS7, ZFYVE26, MEMO1, RIPK1, INTS9, ZNF829, TRADD, INPP5B, WDR53, TTC39B,
SCAF1, COXFA4L3, ZNF146, CAST, ROGDI, VIPAS39, ANKRD37, AREG, GATD3B, FOXA1, HAUS3, ZNF17, TM2D3, ZNF217, ZNF443, UPK3BL1, SLC9B2, REEP6, SLC25A21, OTUD4, PITRM1, DBT, CBX2, DLGAP4, FJX1,
MAP4K1, ATAD2, KBTBD6, ZRSR2, TRIP11, CAPN12, ZNF165, HDAC6, BCL6B, USP10, SEPTIN11, BET1L, DDX25, PTGR2, SGPL1, ZSCAN18, SCARB2, TEX261, YIF1A, LIMK2, CCDC8, PGAP2, NAT10, MARCHF6, RBM19,
TOPORS, UQCC2, CILK1, GLS, SENP1, FAF2, ZNF875, NBPF15, PSMD5, EID1, AP1B1, TMEM35B, CCDC125, TIPARP, POLD3, FBXO10, ANXA4, HCFC1R1, HMGCS1, NOP10, MMP24OS, ZNF529, EXOSC5, ARRDC3, NCAPD3,
FNDC3A, UBE2Z, TSLIG1, G2E3, TPST1, RPA2, PPCS, CSNK1D, CHAF1B, AASDH, MEF2D, NFYB, CDKL3, SOX15, NKX2-1, DSP, COG4, PALB2, NCAPD2, TRIM47, ANXA3, TM9SF4, SGSH, SERINC4, OPA3,
NEK9, FMNL2, GRB2, TIA1, TENT5D, LMBR1, DGAT1, HUS1, ZNF343, GNB1, RCOR1, SLC12A6, RAB6A, TUBGCP4, PDE4D, DGCR6L, ACSL4, ZNF391, NQO1, TRIM28, PEPD, SCAF8, PSMD8, LSR, ERLEC1,
RASL11B, SH2D3A, RARA, ZDHHC24, PRPSAP2, SYNC, ZNF808, SDHD, CYP51A1, TTLL5, NBPF9, PHAF1, SLC39A13, AKAP3, CAT, EBAG9, ZNF624, FDFT1, C1QTNF6, HLCS, SLC30A5, LHFPL2, IQCH, ADCK5, CEP68,
TBX3, USP25, TSC22D2, ALG13, PSPH, VPS37C, SCAPER, ARMCX1, NFIB, LRRC40, BABAM1, SPRY4, COPS5, CDC20B, NDUFV2, ZSCAN5A, VHL, BAZ1A, CCDC87, ZNF112, TBC1D20, CAPN7, PTPN4, MAP4K2, CLPB,
HMBOX1, CPOX, NDUFA12, RPS11, SLC30A6, TBC1D22B, FBXO9, IFITM3, SERF2, D2HGDH, CYP2S1, ATAD2B, ITM2C, LENG1, FGD6, HSPBAP1, MAPT, NMU, GUF1, RWDD2A, SLC9A8, TP63, HTATIP2, BRCC3, DYNC2I1,
SOCS4, DNAAF1, SUPT4H1, GNB5, XPO4, ZNF737, IFT81, ZXDC, R3HDM4, APOOL, MOCOS, SELENOW, SULT6B1, ANXA8, CAGE1, USP19, NFXL1, COL7A1, DIPK2A, KNOP1, RPL15, HIRA, EXOC8, FBXL12, DNAJC4,
ROPN1L, YBX3, CFAP263, ASPHD2, ZNF776, MRPL49, ABI1, PPP2R2D, TEPSIN, CEBPA, RAB3IP, DECR2, PFKM, CLCN7, GATAD2A, CUL3, RABEPK, KTN1, P3H4, LSM8, MRPS16, PRKRIP1, AKR1B10, KRIT1, MAF1,
INCENP, TM9SF3, NPRL2, ZSCAN9, PRMT3, CSGALNACT2, RND1, ZNF549, C9, KLHL22, CHAC1, PLEKHH3, ATOSA, TPD52L2, HEATR5A, TMX2, ATG10, ZNF35, ATF7-NPFF, PRUNE1, RTTN, TINAGL1, ITGA7, EEF1AKMT2, MEIS2,
PACS1, ZNF174, H2AC7, EBNA1BP2, TMEM179B, TWF1, LZTS2, PCNX3, NINJ1, TMBIM4, POLR2J3, SCLT1, HSDL1, MIER3, FZD8, DMKN, CNOT11, HJURP, COBLL1, ARSA, LARS1, UCK1, STIL, TNPO1, RABGGTB,
LOC730098, PEX2, ATG14, SF3B2, CHML, DHFR, GDI1, RFTN1, GRAMD1A, ACCS, MIX23, CCDC66, WDR11, MICOS10, RPL26L1, TNFRSF11B, GORASP2, KIF22, HIBADH, TSEN34, PKIA, SYMPK, RBM25, PRMT9, IMP3,
RPS25, DNAJC24, TMEM209, ZNF407, FBH1, SH3YL1, LNPK, TAF6, RDH10, SCLY, GNB4, ARID1B, ZDHHC4, SMG5, GMPR2, CASZ1, EMD, PIGK, OTUB1, TMEM216, AP1S3, NME1, PPP1R12A, FNTA, ICE2,
NRBP2, TNFRSF10C, RNF166, FKBP2, CENPO, KRTCAP2, CRELD2, TEFM, FLRT2, ADHFE1, MTFR1, KCTD1, TIGD4, PCGF2, LSM12, TBC1D22A, TPCN1, MPV17, IRF2BP1, ATP8B3, UPF3A, SEPTIN8, SLC68A1, CAMTA1, IFT25,
SCAMP3, TSPAN9, UBE2L5, SART1, KDF1, THG1L, STIP1, RGP1, MCOLN3, DNAJC17, EIF3E, HNRNPUL2, RCOR3, CEP57L1, GHITM, AARS2, BEND3, MIA2, MRPS21, ENTPD4, ATE1, RPL36AL, SUZ12, CCDC121, HSPB1,
BCL7B, PGGT1B, STT3A, GOLPH3, PRCD, RHOT1, CDKN2A, MAP2K5, SPAG16, PEX19, RPS8, TMEM150A, FEZ2, ZCWPW2, CHD1, MEX3C, CCDC186, MXI1, MTARC2, RANGAP1, CDC5L, OPN3, SLC25A25, ATP5F1C, FAM174B,
UBQLN1, ANXA8L1, NEMF, CDR2, ZNF14, POC5, H2AC11, ABCF2, TRAM1, MANBAL, CASK, RUSF1, LRRC41, RCCD1, TMEM203, MED12, SLC35B2, SMIM7, DUSP5, CCDC106, PABPN1, ITGA2, GPANK1, NUP188, EFNA5,
PRKD3, DYNLRB1, PABPC1L, SYK, RPL26, CDKN2AIP, MRPL10, DESI1, ZNF397, PPFIBP2, PDIA6, SPINT2, PRPF40A, CTU1, TRNT1, CEP95, SEMA3A, RIMKLB, SLC66A1, APEX1, ARVCF, SEC22A, KIAA0930, MIS12, ACTR8,
GUK1, SUMO3, GMEB1, ZNF514, PROM2, PDE7A, ZNF567, CHM, BCAS2, BCL9L, KPNA3, DEPDC5, NDUFA2, RC3H2, C16orf46, ZNF682, ZBTB20, RUBCN, RASGRF1, SNX30, LRPPRC, UBE2C, POU6F1, ANO8, UBE2E3,
SMARCB1, SND1, UBP1, VRTN, GGCT, MCMBP, ZW10, SPATS2, XPO7, CPSF1, IPPK, URB2, NIFK, SCAMP2, AK3, SIRT3, CHD9, BRWD3, GSR, EDC3, FOXRED2, GPR85, RNF41, SLC25A24, TBC1D1,
PCED1B, ANKMY1, CCNI, RPL18A, CSNK2B, CSNK1G2, PARP9, EIF2B5, MASP2, RAD9B, TMUB2, GPATCH2, KIAA1328, BHLHE41, PGM2, WBP1L, PMF1, BCL2L2, SLC31A2, SLC37A3, WDFY2, CNGA1, SPDEF, VCF1, PPIA,
SMPD1, PMS1, MKS1, IL1R1, DHPS, SUPT7L, DTD1, ZBTB34, PLPP1, HAX1, KLHDC9, NRF1, KRABD5, CASP2, RPL29, ESYT2, MRPL46, C4orf36, PABIR1, VRK2, MYO1E, ANXA11, PHC1, PIGG, AGFG2,
YWHAH, USP8, C14orf119, POLR1C, FDXACB1, TRPV4, TNRC6A, SH3TC1, MUS81, MYO9B, VCPKMT, ZNF304, CUL9, PARG, PARD6A, SLC25A6, RPS24, DCUN1D2, ZNF562, CXorf38, PTOV1, HSD11B2, DYNLT2, FLAD1, ARPP19,
C19orf48P, ECE1, NSMCE3, ZNF287, SNAP23, PPP1R42, SLC30A1, TUBE1, TSR2, RANBP6, TMEM106C, SKA3, AADAT, VAV2, DCTN6, SWSAP1, SF3B6, DCUN1D4, PTGES3, ARMC6, AP2A2, TMEM248, SUB1, P4HB, ZNF576,
ZNF16, C5orf15, FBF1, STARD7, RTKN, ERP44, DHRS12, MXD1, PTP4A1, ZFX, SF3B1, HADHB, CDK4, DERL2, DICER1, GSDMD, PPAN, MOV10, SEC31A, TMEM117, HYCC1, PNPLA3, TMEM97, PBK, COPG1,
DENND5A, SNX11, PTPDC1, RPS6KA2, ZNF449, PGK1, MTIF3, ATXN7L3, RAP1GDS1, ACAP3, NUP43, DAZAP2, ENTREP3, TGFBR3, UNKL, PRDM8, KMT5A, CTSH, RABL2A, ZNF540, PRR5L, OGFOD1, SKIDA1, BLCAP, MIF4GD,
EVI5, ZNF346, NUCB1, ARFGEF2, RAB40C, CALM3, PRMT2IP, DUS2, NR3C1, AKR1C2, SGO2, ALS2, GTPBP1, GNPTG, MICALL2, SEMA6D, IGF2R, CHCHD6, MIER1, AEBP2, CACTIN, ASNSD1, RHNO1, PLGRKT, ZMYND8,
MED20, TMEM147, ARAP2, ZNF222, ZNF316, USP53, COASY, SIX2, EXOSC8, ZNF33A, DNASE1, ITFG2, CLSPN, FECH, ZNF573, RPS15, RAB29, PLOD1, RELA, SCO2, PAN2, ANAPC11, ID3, PSME3IP1, EIF3B,
OGG1, CYB5B, KLF13, TCAF1, PKN2, MIS18A, LRRC59, MTHFSD, PRDM11, ASAH1, WDSUB1, ATMIN, PIK3IP1, POLE4, MIA3, BRD8, CXADR, TAFAZZIN, SMIM20, RMDN1, IL15RA, BMP1, MYOM2, DAGLB, ARHGEF3,
BLVRA, RNF32, DDHD1, PDZD2, TPM1, RFLNA, BBS4, NBPF26, RAB31, CWC15, UPF2, NUP58, CERS5, DNAJB5, URM1, SLC16A3, CCT4, TIMM23B, SLC35E2B, PHF20L1, RNF225, SELENOP, TFB2M, FZD5, DST,
ATAD3A, EML4, TVP23B, CMSS1, FHL2, NCKAP5L, ARSD, INTS12, ARMH1, BLM, RBBP4, PKP2, LRCH4, PNMA1, CPA6, WDR48, NDUFAB1, FLII, WIPI1, C15orf40, PPP2R3B, GPRASP3, GINS3, EGFR, CENATAC,
RAB40B, MRPS28, THOC3, ZNF471, ZNF419, RNASE4, KDM5A, GTPBP6, WDR75, ZNF75D, PPME1, TMEM63B, GON4L, STXBP5, OTUD7B, FAM169A, FBXO15, RGL1, CNOT1, NDUFAF1, ZNF740, USE1, GZF1, ZNF525, KLHL26,
ZFAND5, TTI1, LRRC28, GCC2, CCDC77, DGCR2, CHKB, MAPK7, KDM6A, VPS36, NCEH1, GPC1, ZNF260, CD47, TRRAP, CAPN14, NELFCD, C2CD5, ATPAF2, PPP2R5A, ZFP91, KLC4, UNC93B1, BICD2, ZNF383,
ARHGAP32, MILR1, BOLA3, SDE2, FZD3, FCHSD1, ACTMAP, SLU7, ZNF485, AK4, RCN1, ALKBH6, DNAJB2, CREBRF, ZNF507, CTSB, NUDT4B, PPIG, CX3CL1, NAT1, SDHA, SLC25A14, FBXO21, ARHGEF12, CRCP,
NCOA1, TROAP, ZNF45, SNAPC1, PAPSS1, KDM5D, SAAL1, ZFP36L1, PLAUR, CD320, ZNF592, ANKRD18A, SLC7A1, NEDD1, STRIP1, FLT3LG, NSMCE2, HEMK1, ATP9B, PDHX, EFCAB14, PSMD1, TMEM214, PEX11G, GLCCI1,
MRPS31, RACK1, CD40, POFUT2, WTAP, SQSTM1, SMTN, SNAP29, MTG2, C12orf60, RTEL1-TNFRSF6B, C12orf57, ACADM, ZNF350, ZBTB4, LGALS8, MTRES1, ABHD8, EEF1A1, SLFN5, RBM45, ANXA2, NUP93, RAB3C, PCBP2,
IL17RD, PUS10, RASAL2, TNPO3, UBALD1, MSL2, SNAP47, POMT1, RNF144B, C1orf53, TTC33, STT3B, IGSF3, CRLS1, CAPRIN1, RNF14, TUBA4B, CCDC117, FAM3A, TUBB, SIRAL2, MEGF8, THBS1, SLC12A4, MRPS10,
PDE12, ZNF713, H2AJ, HERC1, DMAP1, CCDC191, SGK3, MYCBP, ZHX1, ZNF570, EP300, MRPS12, TRIM11, UBE2F-SCLY, SYNGR2, PIGC, CIRSR, NUDT4, XPA, TAF4, C8orf33, ORC1, COPZ1, SRC, TYSND1,
USP42, BCL2L12, ZC3H14, HES1, IFNAR1, DSCC1, LYSET, TAF9, ESS2, TMEM131L, SLC39A14, SSBP1, DNAJC19, HACD2, EMB, BTD, APIP, COPS8, FAM13A, TNKS, MEPCE, EFCAB7, RPP30, RAB5IF, POGLUT1,
MORN4, STARD6, NOTCH2NLA, CLPX, TCF7L1, RRP1, PDXK, IDH3A, RAI14, DBP, USF2, EPG5, ARFRP1, CENPBD1P, PRKAA1, SEC61A1, CCDC28A, EXD1, LRSAM1, MRPL34, CDC42EP5, AGPAT2, ERCC3, POLR2H, SLC1A1,
AAAS, KLHL9, DVL2, TWSG1, OSCP1, ZNF688, ENOX2, ARL6IP1, SKIC2, PRICKLE3, TRIR, RTL8A, SLC46A3, GALNT11, PXT1, MOB3C, REEP3, NDUFC2, CDC42EP2, PPP1R15A, RPS29, DDX3X, EMC6, SMPD2, MYH9,
SDHAF2, LDHA, CCNB2, ZNF101, FAM177A1, STK32C, PKMYT1, HOXA4, PPP2CA, CCDC112, SLC25A4, NFKBIB, TCHP, EXOSC10, WDCP, ARF5, ALG8, OSBP2, LEO1, PAK1IP1, NENF, TUBA1C, SUCLG2, PHKB, GGPS1,
PPIL6, TGFBRAP1, ITPK1, B3GALT4, PDIK1L, SPRYD7, SPSB2, EPC1, TRAPPC5, SRGAP2B, SLIRP-OT1, ZWILCH, MAPK1IP1L, TRAPPC6B, ZNF780A, TPK1, KCTD5, BTBD7, TTLL11, EMC10, FAM168A, SHCBP1, XTBD1, CARHSP1, VPS9D1,
CCNB1IP1, ETF1, ITGB5, SCYL1, DNAJC28, BAIAP2, TMEM186, PTER, REEP4, RAB14, EIF3J, RPS6KA5, STARD4, PIN1, AHSA2P, SYS1, HAUS1, ZNF418, SNX18, WDHD1, ZDHHC3, MYL5, PPP2R3A, MX1, ESCO2,
PXMP4, PFDN2, FNDC3B, NEU3, TAF3, ZNF451, ATF7IP, KCTD12, TRMT61B, CNTROB, C1orf122, DPM3, CAPS2, PIM3, TRAPPC1, EFCAB5, MAP2, MRPL24, PPP6R3, TM2D1, TAF1C, BRAF, OPLAH, TUBB6, GNB2,
BCL2L13, PPP3R1, LRRC47, ADCY7, SNX29, TEX30, THUMPD3, DEPDC7, ATRN, PLCB4, MED18, TMPRSS11F, POP5, EMC7, TRIP4, THOC7, NRBP1, ZSCAN21, NPM1, MICB, ZNF317, FTSJ1, HES2, TRIM34, AGFG1,
MRPS35, HSD17B4, RBM39, OTUD3, BCKDK, GTF2E2, DRAM1, EBPL, HNRNPF, RALY, PGAM5, EHD3, PGAP1, PLCD3, DSG3, ZGRF1, ZNF322, ELOC, RAB4A, CITED4, GDAP1, BDP1, MED4, SIRT7, TP53INP1,
MYO6, SHQ1, PFKP, TUBA1B, FOCAD, KIF20A, SERTAD2, ISG20, PKNOX1, RARG, GVQW3, TIGAR, CMTR2, HOMER3, NUDC, ZNF526, SEPTIN7, ALG1, POLG2, ZNF175, EIF3L, GRPEL2, AREL1, NPAT, BLTP2,
C9orf72, IL17RA, PRDM1, TIGD6, CENPT, TNS4, TSC22D3, ASNS, AOPEP, RPL36A, TBL3, ACTG1, FAM229B, PIR, TNFRSF10B, NFKBID, LMNA, DHDDS, TIMM44, PLK4, INIP, TSPAN5, USP35, RAC2, TIPIN,
RCHY1, SYNJ2BP-COX16, STARD3, DIDO1, DISP3, PCGF6, PAF1, ZNF318, TFAP2A, EEF1AKMT4, TUT1, GOLIM4, FAM222A, TIMM23, TOP2B, USP31, PYGL, ZNF134, IFRD2, SLC35E1, CNTRL, PBX1, CCNJL, POLR1A, HIF1AN,
ZNF813, IST1, INPP5E, ZNF546, ZC3H12A, RBKS, LARP1, DNAJB14, WDR37, ADARB1, NCAPG2, SLC39A4, NBDY, TDP1, GFER, ZNF470, DKC1, BCORL1, ZNF703, MTERF2, SMARCD1, TMEM182, TMEM208, MGAT2, GXYLT1,
TSC1, TENT2, SLC27A4, NOL4L, RPLP0, GLRX3, AMPD3, COPB2, TFCP2L1, NTHL1, PHPT1, TRIM25, LARGE1, TMEM43, IL18, POLM, DPH1, TSC2, GOLGA8A, TANGO6, RPL23, SAMD10, PALS1, TMEM59, SMIM30,
SP2, PSMB10, C9orf43, PLEKHF2, DBNL, ODAD4, KLHL28, SEC13, FSTL5, INTS6L, SLC71A2, DYNC2I2, CCDC102A, KRT19, MAPRE2, TMEM156, ARPIN-AP3S2, TNRC6B, RBM26, EFS, RINT1, WRAP73, SSX2IP, CTPS2, SLC1A5,
CCDC134, SRRD, KIFC3, SF3A1, ZNF414, KANSL2, PLEKHA3, RPL34, SFI1, ARRDC4, CDCA4, TPR, ZNF587, GALNT7, ZNF771, CDC50B, XPNPEP1, MTMR12, LARP1B, SH2D5, MTO1, CDKN2C, RPAP2, INPP5K, ISM1,
EHHADH, SLC71A1, MRPL1, EIF4ENIF1, DOK7, BUB3, SFXN2, CIAO2B, DROSHA, BLOC1S2, MED13, BTRC, AKT1, LRRC8E, CDC40, ST6GALNAC4, CRTC3, MSH3, SCD, PTK2, TUBD1, COXFA4, TRMT10C, RPL3, NFE2L1,
CRB3, TNFAIP8, UTP20, RAB11FIP4, CMBL, METAP2, WARS2, DNPEP, TRDMT1, PPIP5K2, VTA1, MTMR9, PURA, CABLES2, RAP2C, FDXR, FBRS, PCED1A, PRDX4, VEGFA, GPX2, NDUFB5, PCYOX1, NCBP3, NFE2L2,
KPNA5, MRPL48, NR2C1, PIGBOS1, MPDZ, PSMD6, SLC1A4, FUZ, HESX1, ARMC7, NAGK, ADD1, TCF4, RALGAPA1, LTN1, HMGB1, CRYZL1, TYW1, JUP, RNFT2, TSNAX, TTLL9, NCOA2, NAA40, MEIS1,
EEF1B2, SRPK1, DNAH14, INO80E, CDK7, U2SURP, TXNL4A, ATP2A2, SPART, GAS2L3, CCDC146, NDUFB1, SMG6, CTDP1, SLC25A11, ADD3, TACC3, LURAP1L, SAFB2, CLCN6, HIPK3, SPATA7, STIM1, CHIC2, TASOR2,
SLC25A1, FRAT1, VPS16, SCHIP1, NOAZFP, ETV6, MARVELD2, LEPROT, ENDOD1, STK36, ZCRB1, RNF216, RAD54B, S100A1, PIERCE2, SVBP, CCDC181, HDAC1, EWSR1, SPAST, MAP2K1, ABCC5, ATF7IP2, POLR1D, VPS29,
GLUD1, GCA, HEY1, LARP6, CD58, ZNF641, DNAJC2, IQSEC1, MRPL16, ABLIM1, SSB, TOLLIP, PARP16, CCDC12, GLO1, ERMAP, ZBTB9, ZC3H11A, ABR, RPIA, POLH, RAD1, BTG1, CS, CDKN3,
SLC44A3, ARIH1, MTMR3, RAD23B, ADGRF1, NTPCR, CREBBP, COMMD4, TRIM68, GNAI1, PPP2R2A, TPI1, CSPG4, SENP6, MYC, SUN3, ACOT13, GRHPR, KARS1, RNF149, PDCD2L, PCBP1, COX19, SDC1, CD44,
CORO7-PAM16, PCK2, TOPBP1, RHEB, FOXRED1, VANGL1, ZNF621, VAMP1, COL27A1, IFIH1, CAPNS1, ZNF28, H3-3A, FURIN, TMA16, FBXW2, MSI2, ARHGAP23, ADRM1, TTC22, FUCA2, VCP, PSTPIP2, LDAF1, EFNA1,
ZNF285, BRIX1, UTP11, CLBA1, MELK, DNMT1, SORBS3, MFSD11, ZDHHC5, LRCH3, ANO9, RAB13, ORMDL3, PSMB7, PPP2R1B, SAP130, ATP1A1, BAG6, CEP43, BMP4, RFX2, PIPOX, ZNF232, LONP1, MTF1,
RASEF, FAXC, LMLN, YLPM1, E2F3, HOOK1, SDR39U1, SMARCC2, GGCX, PRRG2, CEP192, TNFSF10, C2orf68, FN3KRP, PSMC6, SREBF2, KIF13A, PPT1, INVS, AP5M1, TCF3, STOM, HSPA1A, CCDC28A-AS1, YIPF1,
ERCC6L, ATP5MF, HMGN2, TTPAL, IFT56, ZNF749, COX6B1, RPAIN, CCN1, SQLE, GFUS, UBIAD1, ISY1, LMTK2, METTL3, ZNF780B, NDUFAF6, ZNF267, CKAP2, NUCKS1, PTGR1, SCAP, BRME1, MAT2A, WWOX,
RNF40, NLGN2, NEDD8, RPL41, PNRC2, HSP90AB1, EXO1, FAM151B, WHRN, RFX1, SERINC3, FAM120C, ATP6V0E1, GFI1B, CSTA, CAPG, ZDHHC21, CORO2A, ACTR10, RAVER2, AAMDC, HELZ, FAAH, EDN2, CPAMD8,
RAD51C, ZBTB47, PDAP1, PLS3, CCT2, CNST, SLC38A10, SCRIB, CIP2A, HELLS, ZNF438, TEX264, CRYBG3, SLC27A5, RPL27A, NSMCE1, FARP1, YIPF6, XPOT, SRSF10, CCSAP, FHIP1B, SORBS2, PPIH, NRDC,
C12orf76, WTIP, ARID5B, DDX21, ZFP36, POMT2, NXPE3, ZNF211, EPHB1, RNF6, SH2D7, TUBA1A, MITF, ANKRD13A, ZNF587B, H2AX, EPN2, SLC43A1, BBX, ATF6, FH, POLR2J, PCIF1, ARHGAP42, NDUFS3,
EEA1, TAB2, ANXA1, MAGEF1, SAP30L, EPHX2, CUL4A, RPLP2, AKR1A1, POLE3, SGCB, NXT2, MTF2, CHORDC1, C21orf58, ZNF721, CTC1, H1-10, PPHLN1, PPOX, NDUFAF7, TPT1, ELOVL5, SCFD2, ZNF837,
SH3PXD2A, TRIQK, PRELID1, DMWD, SNX14, SLC60A1, ANKRD36, CLOCK, SLC66A3, NEDD4L, FNBP1, EPB41L5, TBCK, IL4R, CTNNB1, JADE2, S100A14, UTP15, SEPTIN10, TSHZ3, XRRA1, GMPS, SMCHD1, ABHD16A, NDUFC2-KCTD14,
MARCHF7, PPIC, STAG2, SLC7A6OS, FAM161B, CUEDC1, TRAK2, MRPL36, BLOC1S1, UBE2D1, PSMC4, C17orf67, ZFP2, TAL1, PDGFB, TPM3, PRIMPOL, ETNK2, ZFP37, FZD4, MKRN2OS, CCDC86, HPS6, TIMM21, TRPT1,
DCP1A, ALG3, BOD1L1, NUDT12, BLOC1S3, ZCCHC9, STX10, GTPBP10, PPAT, FIP1L1, DHX30, KIAA1549, SLC20A1, FASN, IMMT, MRPL51, CSF3, MAN2A1, PAK1, SAR1B, MTX2, ZNF613, MACIR, NUP133, TMEM115
